lactic acid secretion
Mus musculus, Gene Ontology annotations

The controlled release of lactic acid, 2-hydroxypropanoic acid, by a cell or a tissue.

Identifier: GO:0046722
Synonyms: lactate secretion
Parent terms: is a plasma membrane lactate transport; is a acid secretion
Aspect: biological process
Evidence codes: IEA electronic annotation; ISO sequence orthology

Genes annotated directly (3):
- Acacb (acetyl-Coenzyme A carboxylase beta): involved in, ISO; IEA
- Myc (Myc proto-oncogene, bHLH transcription factor): involved in, ISO
- Slc25a12 (solute carrier family 25 (mitochondrial carrier, Aralar), member 12): involved in, ISO
